# endothelial cell migration

Organism: Homo sapiens
Source: Harmonizome dataset GO Biological Process Annotations 2015
Set type: biological process

The orderly movement of an endothelial cell into the extracellular matrix to form an endothelium. (Gene Ontology, GO_0043542)

Genes (51):
- PLEKHG5 (pleckstrin homology and RhoGEF domain containing G5)
- ADGRA2 (adhesion G protein-coupled receptor A2)
- PTEN (phosphatase and tensin homolog)
- CDH13 (cadherin 13)
- PRSS3 (serine protease 3)
- FGF2 (fibroblast growth factor 2)
- GPLD1 (glycosylphosphatidylinositol specific phospholipase D1)
- SLIT2 (slit guidance ligand 2)
- PTK2 (protein tyrosine kinase 2)
- GIPC1 (GIPC PDZ domain containing family member 1)
- SCARB1 (scavenger receptor class B member 1)
- DPP4 (dipeptidyl peptidase 4)
- EMP2 (epithelial membrane protein 2)
- ITGB2 (integrin subunit beta 2)
- PRKX (protein kinase cAMP-dependent X-linked catalytic subunit)
- PAXIP1 (PAX interacting protein 1)
- PTK2B (protein tyrosine kinase 2 beta)
- CRIPTO (cripto, EGF-CFC family member)
- LOXL2 (lysyl oxidase like 2)
- NOS3 (nitric oxide synthase 3)
- EGR3 (early growth response 3)
- APOA1 (apolipoprotein A1)
- S100P (S100 calcium binding protein P)
- ROBO1 (roundabout guidance receptor 1)
- SOX18 (SRY-box transcription factor 18)
- GREM1 (gremlin 1, DAN family BMP antagonist)
- PTP4A3 (protein tyrosine phosphatase 4A3)
- CXCL13 (C-X-C motif chemokine ligand 13)
- ITGB1 (integrin subunit beta 1)
- SCG2 (secretogranin II)
- NR4A1 (nuclear receptor subfamily 4 group A member 1)
- EPHB4 (EPH receptor B4)
- FAP (fibroblast activation protein alpha)
- KDR (kinase insert domain receptor)
- PIK3CA (phosphatidylinositol-4,5-bisphosphate 3-kinase catalytic subunit alpha)
- LEMD3 (LEM domain containing 3)
- NRP1 (neuropilin 1)
- EFNB2 (ephrin B2)
- GPX1 (glutathione peroxidase 1)
- CORO1B (coronin 1B)
- RAB13 (RAB13, member RAS oncogene family)
- TGFBR1 (transforming growth factor beta receptor 1)
- ID1 (inhibitor of DNA binding 1)
- AMOT (angiomotin)
- MYH9 (myosin heavy chain 9)
- SRF (serum response factor)
- STAT1 (signal transducer and activator of transcription 1)
- PLXND1 (plexin D1)
- S100A2 (S100 calcium binding protein A2)
- VEGFA (vascular endothelial growth factor A)
- CYP1B1 (cytochrome P450 family 1 subfamily B member 1)

Link: http://amigo.geneontology.org/amigo/term/GO:0043542
